Mycosis fungoides
Homo sapiens, miEAA, MNDR precursor

microRNAs (547):
hsa-let-7a-1, hsa-let-7a-2, hsa-let-7a-3, hsa-let-7b, hsa-let-7c, hsa-let-7d, hsa-let-7e, hsa-let-7f-1, hsa-let-7f-2, hsa-let-7g, hsa-let-7i, hsa-mir-1-1, hsa-mir-1-2, hsa-mir-100, hsa-mir-101-1, hsa-mir-101-2, hsa-mir-103a-1, hsa-mir-103a-2, hsa-mir-103b-1, hsa-mir-103b-2, hsa-mir-105-1, hsa-mir-105-2, hsa-mir-106a, hsa-mir-106b, hsa-mir-107,
hsa-mir-10a, hsa-mir-10b, hsa-mir-1179, hsa-mir-1180, hsa-mir-1181, hsa-mir-1183, hsa-mir-1202, hsa-mir-1207, hsa-mir-122, hsa-mir-1224, hsa-mir-1227, hsa-mir-1228, hsa-mir-1229, hsa-mir-1231, hsa-mir-1233-1, hsa-mir-1233-2, hsa-mir-1234, hsa-mir-1236, hsa-mir-124-1, hsa-mir-124-2, hsa-mir-124-3, hsa-mir-1245a, hsa-mir-1245b, hsa-mir-1246, hsa-mir-1247,
hsa-mir-1249, hsa-mir-1256, hsa-mir-1258, hsa-mir-125a, hsa-mir-125b-1, hsa-mir-125b-2, hsa-mir-126, hsa-mir-1260a, hsa-mir-1266, hsa-mir-127, hsa-mir-1271, hsa-mir-1273c, hsa-mir-1275, hsa-mir-128-1, hsa-mir-128-2, hsa-mir-1285-1, hsa-mir-1285-2, hsa-mir-1286, hsa-mir-1287, hsa-mir-129-1, hsa-mir-129-2, hsa-mir-1290, hsa-mir-1293, hsa-mir-1296, hsa-mir-1297,
hsa-mir-1299, hsa-mir-1301, hsa-mir-1302-1, hsa-mir-1302-2, hsa-mir-1302-3, hsa-mir-1302-4, hsa-mir-1302-5, hsa-mir-1302-6, hsa-mir-1302-7, hsa-mir-1302-8, hsa-mir-1303, hsa-mir-1305, hsa-mir-130a, hsa-mir-130b, hsa-mir-132, hsa-mir-1322, hsa-mir-1323, hsa-mir-133a-1, hsa-mir-133a-2, hsa-mir-133b, hsa-mir-134, hsa-mir-135a-1, hsa-mir-135a-2, hsa-mir-135b, hsa-mir-136,
hsa-mir-137, hsa-mir-138-1, hsa-mir-138-2, hsa-mir-139, hsa-mir-140, hsa-mir-141, hsa-mir-142, hsa-mir-143, hsa-mir-144, hsa-mir-145, hsa-mir-1469, hsa-mir-146a, hsa-mir-146b, hsa-mir-1471, hsa-mir-147a, hsa-mir-147b, hsa-mir-148a, hsa-mir-148b, hsa-mir-149, hsa-mir-150, hsa-mir-151a, hsa-mir-151b, hsa-mir-152, hsa-mir-153-1, hsa-mir-153-2,
hsa-mir-154, hsa-mir-155, hsa-mir-15a, hsa-mir-15b, hsa-mir-16-1, hsa-mir-16-2, hsa-mir-17, hsa-mir-181a-1, hsa-mir-181a-2, hsa-mir-181b-1, hsa-mir-181b-2, hsa-mir-181c, hsa-mir-181d, hsa-mir-182, hsa-mir-1827, hsa-mir-183, hsa-mir-184, hsa-mir-185, hsa-mir-186, hsa-mir-187, hsa-mir-188, hsa-mir-18a, hsa-mir-18b, hsa-mir-1909, hsa-mir-190a,
hsa-mir-190b, hsa-mir-191, hsa-mir-1915, hsa-mir-192, hsa-mir-193a, hsa-mir-193b, hsa-mir-194-1, hsa-mir-194-2, hsa-mir-195, hsa-mir-196a-1, hsa-mir-196a-2, hsa-mir-196b, hsa-mir-197, hsa-mir-198, hsa-mir-199a-1, hsa-mir-199a-2, hsa-mir-199b, hsa-mir-19a, hsa-mir-19b-1, hsa-mir-19b-2, hsa-mir-200a, hsa-mir-200b, hsa-mir-200c, hsa-mir-202, hsa-mir-204,
hsa-mir-205, hsa-mir-206, hsa-mir-208a, hsa-mir-208b, hsa-mir-20a, hsa-mir-20b, hsa-mir-21, hsa-mir-210, hsa-mir-211, hsa-mir-2110, hsa-mir-212, hsa-mir-214, hsa-mir-215, hsa-mir-216a, hsa-mir-216b, hsa-mir-217, hsa-mir-218-1, hsa-mir-218-2, hsa-mir-22, hsa-mir-221, hsa-mir-222, hsa-mir-223, hsa-mir-224, hsa-mir-2355, hsa-mir-23a,
hsa-mir-23b, hsa-mir-24-1, hsa-mir-24-2, hsa-mir-25, hsa-mir-26a-1, hsa-mir-26a-2, hsa-mir-26b, hsa-mir-27a, hsa-mir-27b, hsa-mir-28, hsa-mir-2861, hsa-mir-296, hsa-mir-297, hsa-mir-298, hsa-mir-299, hsa-mir-29a, hsa-mir-29b-1, hsa-mir-29b-2, hsa-mir-29c, hsa-mir-300, hsa-mir-301a, hsa-mir-301b, hsa-mir-302a, hsa-mir-302b, hsa-mir-302c,
hsa-mir-302d, hsa-mir-302e, hsa-mir-302f, hsa-mir-30a, hsa-mir-30b, hsa-mir-30c-1, hsa-mir-30c-2, hsa-mir-30d, hsa-mir-30e, hsa-mir-31, hsa-mir-3130-1, hsa-mir-3130-2, hsa-mir-3148, hsa-mir-3151, hsa-mir-3163, hsa-mir-3179-1, hsa-mir-3179-2, hsa-mir-3179-3, hsa-mir-3186, hsa-mir-3196, hsa-mir-32, hsa-mir-320a, hsa-mir-320b-1, hsa-mir-320b-2, hsa-mir-320c-1,
hsa-mir-320c-2, hsa-mir-320d-1, hsa-mir-320d-2, hsa-mir-320e, hsa-mir-323a, hsa-mir-323b, hsa-mir-324, hsa-mir-325, hsa-mir-326, hsa-mir-328, hsa-mir-329-1, hsa-mir-329-2, hsa-mir-330, hsa-mir-331, hsa-mir-335, hsa-mir-337, hsa-mir-338, hsa-mir-339, hsa-mir-33a, hsa-mir-33b, hsa-mir-340, hsa-mir-342, hsa-mir-345, hsa-mir-346, hsa-mir-34a,
hsa-mir-34b, hsa-mir-34c, hsa-mir-361, hsa-mir-362, hsa-mir-363, hsa-mir-365a, hsa-mir-365b, hsa-mir-367, hsa-mir-369, hsa-mir-370, hsa-mir-371a, hsa-mir-372, hsa-mir-373, hsa-mir-374a, hsa-mir-374b, hsa-mir-375, hsa-mir-376a-1, hsa-mir-376a-2, hsa-mir-376b, hsa-mir-376c, hsa-mir-377, hsa-mir-378a, hsa-mir-378b, hsa-mir-378c, hsa-mir-378d-1,
hsa-mir-378d-2, hsa-mir-378e, hsa-mir-378f, hsa-mir-378g, hsa-mir-378h, hsa-mir-378i, hsa-mir-379, hsa-mir-381, hsa-mir-382, hsa-mir-383, hsa-mir-384, hsa-mir-3940, hsa-mir-409, hsa-mir-410, hsa-mir-411, hsa-mir-421, hsa-mir-422a, hsa-mir-423, hsa-mir-424, hsa-mir-425, hsa-mir-4257, hsa-mir-429, hsa-mir-4306, hsa-mir-431, hsa-mir-432,
hsa-mir-433, hsa-mir-448, hsa-mir-449a, hsa-mir-449b, hsa-mir-449c, hsa-mir-450a-1, hsa-mir-450a-2, hsa-mir-450b, hsa-mir-451a, hsa-mir-451b, hsa-mir-452, hsa-mir-454, hsa-mir-455, hsa-mir-483, hsa-mir-484, hsa-mir-485, hsa-mir-487a, hsa-mir-487b, hsa-mir-488, hsa-mir-489, hsa-mir-490, hsa-mir-491, hsa-mir-492, hsa-mir-493, hsa-mir-494,
hsa-mir-495, hsa-mir-497, hsa-mir-498, hsa-mir-499a, hsa-mir-499b, hsa-mir-500a, hsa-mir-500b, hsa-mir-501, hsa-mir-502, hsa-mir-503, hsa-mir-504, hsa-mir-505, hsa-mir-506, hsa-mir-507, hsa-mir-508, hsa-mir-509-1, hsa-mir-509-2, hsa-mir-509-3, hsa-mir-510, hsa-mir-511, hsa-mir-512-1, hsa-mir-512-2, hsa-mir-513a-1, hsa-mir-513a-2, hsa-mir-513b,
hsa-mir-513c, hsa-mir-514a-1, hsa-mir-514a-2, hsa-mir-514a-3, hsa-mir-515-1, hsa-mir-515-2, hsa-mir-516a-1, hsa-mir-516a-2, hsa-mir-516b-1, hsa-mir-516b-2, hsa-mir-517a, hsa-mir-517c, hsa-mir-518a-1, hsa-mir-518a-2, hsa-mir-518b, hsa-mir-518c, hsa-mir-518e, hsa-mir-518f, hsa-mir-519a-1, hsa-mir-519a-2, hsa-mir-519b, hsa-mir-519c, hsa-mir-519d, hsa-mir-519e, hsa-mir-520a,
hsa-mir-520b, hsa-mir-520c, hsa-mir-520d, hsa-mir-520e, hsa-mir-520f, hsa-mir-520g, hsa-mir-520h, hsa-mir-521-1, hsa-mir-521-2, hsa-mir-522, hsa-mir-523, hsa-mir-524, hsa-mir-525, hsa-mir-526a-1, hsa-mir-526a-2, hsa-mir-526b, hsa-mir-527, hsa-mir-532, hsa-mir-539, hsa-mir-542, hsa-mir-544a, hsa-mir-544b, hsa-mir-545, hsa-mir-548a-1, hsa-mir-548a-2,
hsa-mir-548a-3, hsa-mir-548b, hsa-mir-548c, hsa-mir-548d-1, hsa-mir-548d-2, hsa-mir-550a-1, hsa-mir-550a-2, hsa-mir-550a-3, hsa-mir-550b-1, hsa-mir-550b-2, hsa-mir-551a, hsa-mir-552, hsa-mir-557, hsa-mir-561, hsa-mir-564, hsa-mir-567, hsa-mir-569, hsa-mir-570, hsa-mir-571, hsa-mir-572, hsa-mir-574, hsa-mir-575, hsa-mir-577, hsa-mir-582, hsa-mir-583,
hsa-mir-584, hsa-mir-589, hsa-mir-590, hsa-mir-591, hsa-mir-592, hsa-mir-593, hsa-mir-595, hsa-mir-596, hsa-mir-598, hsa-mir-599, hsa-mir-600, hsa-mir-601, hsa-mir-602, hsa-mir-603, hsa-mir-605, hsa-mir-608, hsa-mir-610, hsa-mir-611, hsa-mir-612, hsa-mir-614, hsa-mir-615, hsa-mir-616, hsa-mir-617, hsa-mir-619, hsa-mir-621,
hsa-mir-622, hsa-mir-624, hsa-mir-625, hsa-mir-627, hsa-mir-628, hsa-mir-629, hsa-mir-630, hsa-mir-632, hsa-mir-633, hsa-mir-635, hsa-mir-636, hsa-mir-637, hsa-mir-638, hsa-mir-640, hsa-mir-641, hsa-mir-642a, hsa-mir-642b, hsa-mir-646, hsa-mir-647, hsa-mir-648, hsa-mir-650, hsa-mir-652, hsa-mir-654, hsa-mir-655, hsa-mir-657,
hsa-mir-658, hsa-mir-659, hsa-mir-660, hsa-mir-661, hsa-mir-662, hsa-mir-663a, hsa-mir-663b, hsa-mir-668, hsa-mir-671, hsa-mir-675, hsa-mir-7-1, hsa-mir-7-2, hsa-mir-7-3, hsa-mir-708, hsa-mir-711, hsa-mir-718, hsa-mir-744, hsa-mir-758, hsa-mir-760, hsa-mir-765, hsa-mir-766, hsa-mir-767, hsa-mir-769, hsa-mir-873, hsa-mir-874,
hsa-mir-885, hsa-mir-9-1, hsa-mir-9-2, hsa-mir-9-3, hsa-mir-922, hsa-mir-92a-1, hsa-mir-92a-2, hsa-mir-92b, hsa-mir-93, hsa-mir-933, hsa-mir-935, hsa-mir-938, hsa-mir-941-1, hsa-mir-941-3, hsa-mir-941-4, hsa-mir-942, hsa-mir-944, hsa-mir-95, hsa-mir-96, hsa-mir-98, hsa-mir-99a, hsa-mir-99b
